PMC6771624 F5
Homo sapiens, Enrichr library PFOCR Pathways 2023

Study: PMC6771624
Set type: genes read from a pathway figure of a published paper
Resource: https://pfocr.wikipathways.org/

Genes (9):
ACO2, DHRS4, SDHD, LRAT, RETSAT, FH, IDH3B, FLNB, IDH3G
